Organism: Homo sapiens
Source: Enrichr library Rummagene signatures
Set type: gene sets mined from supplementary tables of open-access papers
Resource: https://rummagene.com/

Labelled up (1974):
ABCB6, ABCB7, ABCB9, ABCC2, ABCC3, ABCF3, ABCG2, ABHD8, ABI2, ABLIM2, ABLIM3, ABR, ABRACL, ACAP3, ACBD3, ACBD5, ACD, ACHE, ACIN1, ACO2, ACOT8, ACTR1B, ACVR2A, ACVR2B, ADAM17,
ADAM19, ADAM8, ADAMTS10, ADCY5, ADCY7, ADGRG1, ADIPOR2, ADPRHL1, ADPRS, ADRB1, ADRM1, ADSS1, ADTRP, AEBP2, AFAP1L1, AFG3L2, AGBL5, AGO3, AGPAT4, AHNAK2, AHRR, AIFM1, AIFM2, AIG1, AJUBA,
AK4, AK4P3, AK8, AKAP13, AKAP8L, AKAP9, AKIRIN1, ALAS1, ALDH3B1, ALDH6A1, ALOXE3, AMER1, AMH, AMIGO2, AMMECR1L, AMOTL1, ANGPTL4, ANKDD1A, ANKEF1, ANKLE1, ANKMY2, ANKRD1, ANKRD10, ANKRD11, ANKRD12,
ANKRD28, ANKRD33B, ANKRD37, ANKRD53, ANPEP, ANXA4, AOC2, AOC3, AP3M2, AP3S1, APC, APLN, APOE, APOO, ARFGAP3, ARFIP2, ARHGAP1, ARHGAP26, ARHGAP4, ARHGAP5, ARHGEF11, ARHGEF16, ARID1A, ARID4A, ARID4B,
ARID5B, ARIH1, ARL1, ARL13A, ARL8A, ARMC12, ARMC5, ARMCX1, ARMCX5-GPRASP2, ARRDC2, ARRDC3, ARVCF, ASAH1, ASAP2, ASB5, ASGR1, ASH1L, ATAD1, ATF1, ATF3, ATG2A, ATG3, ATG4D, ATL1, ATOSA,
ATP13A1, ATP1B1, ATP2A1, ATP2B4, ATP5F1A, ATP5F1C, ATP5MC3, ATP5ME, ATP5PB, ATP5PF, ATP5PO, ATP6V0A1, ATP6V0D1, ATP6V1B2, ATP9A, ATXN2L, ATXN7L1, ATXN7L2, AURKC, AVIL, AXL, B3GALNT2, B4GALT2, B4GALT4, BABAM2,
BAG1, BAHD1, BBC3, BCAR1, BCKDHB, BCL2L1, BCL6, BCL7A, BCL9L, BCOR, BCORL1, BDP1, BEAN1, BECN1, BEND3, BEST1, BEST3, BHLHE40, BHLHE41, BICDL1, BLOC1S2, BLVRB, BMF, BOD1, BOD1L1,
BOD1L2, BRCA2, BRD2, BRSK1, BSCL2, BSDC1, BSN, BTBD2, BTG1, BTNL9, BTRC, C1QTNF12, C5, CA13, CAAP1, CACFD1, CACNA2D2, CACNB3, CACNB4, CACUL1, CALHM2, CALY, CAMK2D, CAMLG, CAMSAP1,
CAMTA1, CAPN2, CARD10, CARD19, CARD9, CARF, CARMIL3, CARS1, CASP8AP2, CATSPER1, CAV1, CAV2, CBFA2T2, CBX5, CBX6, CBX8, CCDC112, CCDC12, CCDC142, CCDC171, CCDC174, CCDC191, CCDC34, CCDC40, CCDC62,
CCDC90B, CCDC93, CCN2, CCNE1, CCNK, CCNT1, CCNT2, CCNY, CD14, CD44, CD83, CDC14A, CDC14B, CDC14C, CDC42BPG, CDCA7L, CDH2, CDH8, CDK11A, CDK11B, CDK5R1, CDK6, CDKN1C, CDKN2AIP, CDYL2,
CEBPG, CECR2, CEL, CELSR3, CENPH, CENPV, CEP250, CEP295, CEP350, CEP95, CERK, CERT1, CES2, CFAP263, CFAP36, CFAP43, CFAP68, CFAP70, CFP, CHAC1, CHD2, CHD5, CHD7, CHD9, CHID1,
CHKA, CHML, CHMP4B, CHMP4BP1, CHN1, CHRNA10, CHTOP, CIAO2A, CIART, CIB2, CILK1, CILP2, CIRBP, CISD1, CITED2, CLIC1, CLIP2, CLK2, CLK4, CLN8, CLPTM1, CLU, CMTM3, CNIH2, CNN1,
CNOT12, CNOT3, CNTF, COG1, COG2, COG3, COG6, COG7, COL11A2, COL16A1, COL1A1, COL5A1, COL5A2, COL7A1, COMMD6, COPA, CORO2B, COX10, COX19, COX4I1, COX5B, COX6B1, COX7A2L, COX7B, CPEB2,
CPEB3, CPLANE1, CPLX1, CPNE7, CPSF3, CPSF7, CPTP, CRBN, CRCP, CREB3L2, CREBBP, CREBRF, CRIP2, CRISPLD1, CRKL, CRMP1, CRTC1, CRY1, CRYBG1, CSNK1G1, CSPP1, CSRNP1, CSRP2, CSTB, CTAGE1,
CTAGE15, CTAGE4, CTAGE6, CTAGE8, CTAGE9, CTDSPL2, CTNND2, CUEDC2, CUTC, CWC15, CYB5R3, CYB5R4, CYC1, CYP1A1, CYP1B1, CYP27A1, CYP27B1, CYP2E1, CYP2U1, CYP4V2, CYTH3, DAGLA, DAGLB, DAP, DBN1,
DBNDD1, DBP, DCAF13, DCAF17, DCAF5, DCHS1, DCP1A, DCP1B, DCP2, DCTN4, DDAH1, DDAH2, DDIT3, DDIT4, DDN, DDR1, DDX1, DDX50, DDX56, DECR2, DEDD2, DENND1B, DENND5B, DENND6A, DENND6B,
DGKD, DGKE, DGKZ, DGUOK, DHDDS, DHRS2, DHRS3, DHX35, DIDO1, DIP2A, DIP2C, DIPK1B, DLG1, DLL1, DLL4, DMPK, DMRTA1, DMTF1, DMTN, DNAAF8, DNAAF9, DNAH1, DNAH5, DNAJA3, DNAJB2,
DNAJB4, DNAJB9, DNAJC2, DNAJC25, DNAJC25-GNG10, DNAJC27, DNAJC7, DNMBP, DNMT3A, DNTTIP1, DOCK6, DOK1, DOK4, DPCD, DPH5, DPM1, DPP7, DPY19L1, DPY19L4, DPY30, DRC5, DRD4, DROSHA, DSP, DSTYK,
DTNBP1, DTX4, DUS1L, DUSP16, DUSP22, DUSP8, DYNC1LI1, DYNC2I1, DYNC2LI1, DYNLL2, DYNLRB1, DYNLT2B, DYRK1A, DYRK2, DZIP3, E2F7, EAPP, EBAG9, ECI1, ECM1, ECSIT, EDEM3, EDIL3, EEFSEC, EFCAB8,
EFL1, EFNA1, EFNA5, EFR3A, EHD1, EHD4, EHMT1, EIF2AK3, EIF2B1, EIF3D, EIF3K, EIF3M, EIF4B, EIF4E2, EIF6, ELAPOR2, ELF4, ELK4, ELMOD1, ELMOD2, ELOA, ELOVL5, ELP2, ELP5, EMC9,
EMP1, EMP3, EMSY, ENAH, ENDOV, ENTR1, EP300, EPB41L4A, EPB41L4B, EPC2, EPHB2, EPHB3, ERGIC1, ERI3, ERICH1, ERICH2, ERLIN2, ERN1, ESCO1, ESYT2, ETFB, ETV3, EVC, EVI5L, EXOC6B,
EXOC8, EXPH5, F11R, FA2H, FAAH, FAM114A2, FAM131C, FAM13B, FAM162A, FAM168B, FAM171A1, FAM204A, FAM216A, FAM227A, FAM234A, FAM241B, FAM32A, FAM3C, FAM43A, FAM76A, FAM81A, FASTKD1, FAT4, FBXL20, FBXO10,
FBXO3, FBXO30, FBXO32, FBXO38, FBXO42, FBXO7, FBXW5, FBXW8, FCHSD1, FEM1B, FERMT3, FGD1, FGFR1OP2, FGFR4, FHIP1B, FHL2, FHOD3, FIBCD1, FIP1L1, FLCN, FLOT2, FMR1, FN3K, FNIP1, FNTA,
FOS, FOSB, FOSL2, FOXJ3, FOXK1, FOXK2, FOXO3, FRA10AC1, FRAT2, FRMD3, FRMD4A, FRS2, FSCN1, FSD1L, FSTL3, FTH1, FURIN, FXYD5, FYN, FYRD1, GAB2, GAB4, GABARAPL1, GABARAPL3, GABPB2,
GABRR2, GADD45B, GAN, GARIN5A, GARRE1, GBF1, GCC2, GCLC, GDAP2, GDF15, GFI1, GFOD1, GFPT1, GFPT2, GFUS, GGT1, GGT2P, GGT3P, GGTLC1, GGTLC2, GGTLC3, GIGYF2, GINS1, GJA3, GJC2,
GKAP1, GLCCI1, GLG1, GLI3, GLIS2, GLIS3, GLOD4, GLRB, GLYR1, GMCL1, GMCL2, GNAI2, GNAQ, GNB1L, GNG3, GNL2, GNMT, GNPTG, GOLGA1, GOLGA2, GOLGA3, GOLGA5, GOLGA7, GOLGB1, GORASP2,
GOSR1, GPATCH1, GPATCH8, GPBP1L1, GPCPD1, GPI, GPR107, GPR158, GPR161, GPR162, GPR180, GPR35, GPRASP2, GPSM3, GPX4, GRAMD4, GRB10, GRHL1, GRIK5, GRK2, GRK4, GRK5, GRM2, GSDME, GSE1,
GSTO2, GTF2F1, GTF3C3, GUCA1B, GUCD1, GUK1, GYPC, GZF1, H2AC4, H2AC8, H2BC13, H2BC5, H4C1, H4C11, H4C12, H4C13, H4C14, H4C15, H4C16, H4C2, H4C3, H4C4, H4C5, H4C6, H4C8,
H4C9, HABP4, HACD1, HAPSTR1, HBEGF, HBP1, HCFC1R1, HDAC10, HDAC2, HDAC5, HDAC9, HECW1, HECW2, HELZ, HERC1, HERPUD1, HES1, HEXIM1, HEY1, HIC1, HIC2, HIP1R, HIPK1, HIPK3, HIRA,
HIVEP1, HIVEP2, HLA-DOB, HLTF, HMGA1, HMGCL, HMOX1, HNRNPH3, HOMER2, HOOK2, HPX, HS1BP3, HSD17B10, HSD17B12, HSD17B6, HSF1, HSPA14, HSPA5, HSPG2, HTATIP2, HYCC2, HYPK, IBTK, ICA1, ICAM5,
ICE1, ID1, ID2, ID3, IDS, IER5L, IFFO2, IFITM2, IFITM3, IFNAR2, IFT52, IGBP1, IGBP1C, IGFBP3, IGFBP6, IGIP, IK, IKZF5, IL17RD, IL17RE, IL1RAP, IL31RA, IL6R, IMPA1, IMPACT,
IMPDH2, INF2, ING4, INIP, INO80, INPP1, INTS15, IPMK, IPO13, IQCE, IQCK, IQCN, IRF1, IRF2BP2, IRF2BPL, IRF5, IRS2, ISCU, IST1, ITGA3, ITGA5, ITGB2, ITGB3, ITPA, IVNS1ABP,
JAG1, JAG2, JAKMIP1, JAKMIP3, JMJD1C, JUN, JUND, KANK2, KANK3, KANSL1, KAT2B, KAT6A, KAT6B, KAT8, KATNAL1, KCNAB2, KCNC1, KCND1, KCNJ4, KCNK3, KCNMA1, KCNN4, KCTD15, KCTD18, KCTD2,
KDM3A, KDM6B, KDM7A, KDR, KGD4, KHDC4, KIAA0930, KIAA1549L, KIF17, KIF21A, KIF26A, KIF26B, KIF9, KIFC3, KIRREL1, KLF10, KLF11, KLF4, KLF7, KLHDC3, KLHL11, KLHL15, KLHL18, KLHL21, KLHL24,
KLHL28, KLHL4, KMT2A, KMT2B, KMT2C, KMT2E, KRCC1, KREMEN2, KRI1, KRT7, KRT8, KRT80, L1CAM, L3MBTL3, LAGE3, LAMA2, LAMC2, LAMTOR1, LAMTOR2, LAPTM4A, LARP1, LASP1, LATS1, LCA5L, LCMT1,
LCOR, LDAF1, LDLRAD4, LEMD2, LFNG, LGALS2, LGALS3BP, LIFR, LMAN2, LMBRD1, LMLN, LMNA, LMO7, LMTK3, LONRF1, LPIN2, LPXN, LRCH2, LRIG2, LRP11, LRP5, LRRC27, LRRC37A, LRRC37A2, LRRC37A3,
LRRC37B, LRRC39, LRRC47, LRRCC1, LRSAM1, LRWD1, LSM11, LUC7L3, LY6E, LY6G5C, LY6K, LYPD5, LYST, LZIC, LZTS2, LZTS3, M6PR, MAD1L1, MAD2L1BP, MAFK, MAGED1, MAGED2, MAGOHB, MANF, MAP2K5,
MAP2K7, MAP3K12, MAP3K14, MAP3K2, MAP3K21, MAP3K9, MAP7D3, MAP9, MAPK8, MAPK8IP2, MAPRE3, MAPT, MASP2, MATN1, MAX, MAZ, MB21D2, MBD6, MBP, MBTD1, MCAM, MDM2, MDM4, MECP2, MED12L,
MED15, MED19, MED23, MED9, MEGF6, MEIOSIN, MET, METRNL, METTL2A, METTL2B, MEX3B, MFAP1, MFAP2, MFNG, MFSD8, MGA, MIA2, MIA3, MIB1, MIB2, MICALL2, MIDEAS, MIDN, MIEF1, MIER1,
MIGA1, MIGA2, MINAR1, MINDY2, MISP3, MITD1, MIX23, MKRN1, MKRN4P, MLF1, MLH1, MLPH, MMD, MMP15, MMP17, MMP9, MNDA, MNT, MOB1B, MOSPD1, MPC1, MPHOSPH10, MRAS, MRFAP1, MRFAP1L1,
MRNIP, MROH1, MRPL10, MRPL2, MRPL21, MRPL4, MRPS18B, MRPS22, MRPS23, MRPS9, MRRF, MRTFA, MSH2, MSL2, MSRB2, MST1, MST1L, MSTO1, MTCH2, MTCL1, MTG2, MTIF2, MTSS1, MTSS2, MUC1,
MUTYH, MVB12B, MX1, MX2, MXD1, MYBL1, MYH15, MYH3, MYNN, MYOF, MYOM1, N4BP2L1, N4BP3, NADK2, NALF2, NANOS1, NANS, NAP1L3, NAPB, NAPG, NARF, NAXD, NCKAP5L, NCOA2, NCOA3,
NCS1, NDFIP1, NDRG1, NDUFA10, NDUFA12, NDUFA5, NDUFA8, NDUFAF6, NDUFB5, NDUFB9, NDUFS1, NDUFS3, NDUFS6, NEBL, NECAB3, NECTIN1, NEDD4L, NEK1, NEK11, NEK6, NELFA, NELFE, NEUROG2, NF2, NFATC2,
NFE2L2, NFIL3, NFX1, NFXL1, NFYC, NGDN, NGEF, NGFR, NGRN, NHLH1, NHLRC2, NID1, NINJ1, NINL, NIPAL3, NIPSNAP1, NIPSNAP3A, NIPSNAP3B, NKTR, NLGN3, NLRC5, NMI, NMT2, NOL4L, NOL8,
NOP53, NOP58, NOXA1, NPAS2, NPDC1, NPR2, NPR3, NPRL2, NQO1, NQO2, NR1D1, NR1D2, NR1H2, NR1H3, NR3C1, NR4A1, NR6A1, NRARP, NRG2, NSMCE1, NSMF, NT5DC2, NT5M, NTN5, NUAK1,
NUAK2, NUB1, NUDT19, NUDT21, NUP210, NUTF2, NXF1, NXNL2, OCIAD2, ODC1, OGDH, OGFR, OLFM2, OPA1, OPRL1, OPTN, OSBPL2, OSBPL7, OSER1, OSGIN1, OSR2, OVGP1, OXTR, P3H1, PACS1,
PAFAH1B1, PAG1, PALM, PAN2, PAPOLG, PARD6B, PARL, PARP6, PATZ1, PAX2, PBX2, PCDH12, PCED1B, PCF11, PCGF6, PCID2, PCLO, PCMTD1, PCYOX1L, PDCD4, PDE2A, PDGFA, PDGFB, PDGFC, PDP1,
PDP2, PDRG1, PDXK, PEAR1, PEDS1, PEDS1-UBE2V1, PELP1, PER1, PER2, PER3, PES1, PEX1, PEX12, PEX14, PFKP, PGAP1, PGLS, PGM1, PHC3, PHEX, PHF1, PHGDH, PHTF1, PHYH, PHYHIP,
PIERCE1, PIK3C2B, PIK3IP1, PIKFYVE, PIM1, PIM2, PIP4P2, PIP5K1C, PIP5KL1, PISD, PITHD1, PIWIL4, PJA1, PJA2, PKP3, PLA2G6, PLAAT3, PLAC9, PLAGL2, PLAU, PLB1, PLCD3, PLCXD2, PLEKHA1, PLEKHA3,
PLEKHB2, PLIN4, PLK2, PLK3, PLPBP, PLPP2, PLPPR2, PLRG1, PLTP, PLXNB2, PLXNC1, PMPCA, PMS2, PNISR, PNN, PNPLA7, POFUT2, POGLUT1, POLDIP2, POLE3, POLG, POLR1C, POLR2A, POLR3D, POLR3E,
POLR3GL, POPDC1, POT1, PPARA, PPARG, PPARGC1B, PPIC, PPIL4, PPIL6, PPM1H, PPME1, PPP1R10, PPP1R14B, PPP1R15A, PPP1R16A, PPP1R16B, PPP1R21, PPP1R26, PPP1R3B, PPP1R3D, PPP1R7, PPP4R1, PPP6R1, PPRC1, PRADC1,
PRCC, PRDM11, PRDM2, PRDM4, PRDM6, PRDX5, PRELID3B, PREX1, PRKAA1, PRKAA2, PRKACA, PRKAG2, PRKAR1A, PRKCA, PRKCE, PRKRIP1, PRMT2, PRMT5, PRMT7, PRNP, PRPF38B, PRR14L, PRR16, PRR5L, PRRC1,
PRSS23, PRSS27, PRSS53, PRXL2C, PSME1, PSMF1, PSMG4, PSPN, PTDSS1, PTGFR, PTHLH, PTK2B, PTPN14, PTPN2, PTPN21, PTPRA, PTPRE, PTPRH, PTX3, PUSL1, PXDC1, PYGB, PYGM, PYHIN1, PYROXD2,
QKI, QRICH2, R3HCC1, RAB26, RAB27B, RAB30, RAB3IL1, RAB4A, RAB5A, RAB6B, RAB8B, RAB9B, RABEPK, RALA, RALGPS2, RANBP2, RAPGEFL1, RARA, RARS1, RARS2, RASAL2, RASGRP2, RASSF3, RBAK, RBBP6,
RBFOX3, RBKS, RBM12B, RBM15, RBM26, RBM27, RBM33, RBM38, RBM39, RBM5, RC3H1, REC8, RELL1, REPS1, RERE, RESF1, REV1, REV3L, RFX1, RGS10, RGS3, RHBDD2, RHBDF2, RHBDL1, RIBC2,
RICTOR, RIDA, RIF1, RILPL1, RIMS2, RIN1, RIN3, RIOK3, RIT1, RLF, RLIM, RNF10, RNF103, RNF11, RNF111, RNF114, RNF139, RNF149, RNF168, RNF212, RNF214, RNF224, RNF24, RNF38, RNPC3,
ROGDI, RPAP3, RPIA, RPL15, RPS6KC1, RPUSD1, RRAD, RRAGD, RRN3, RRN3P2, RSF1, RSL24D1, RSRC1, RSRP1, RTBDN, RTL8A, RTL8B, RTL8C, RUFY1, RUNX2, RUSC2, RUSF1, RXRB, RYBP, S100A10,
S100A2, S100A6, SACK1G, SAFB2, SAMD11, SAMD12, SAMHD1, SAMM50, SAP18, SAP30BP, SAP30L, SAR1A, SAR1B, SARM1, SBNO1, SCAF8, SCAMP1, SCARB2, SCARF1, SCFD1, SCML2, SCRT1, SCX, SDAD1, SDHB,
SDSL, SEC11A, SEC23B, SEC24A, SEC24D, SEC31A, SEC31B, SEL1L, SERPINA1, SERPINE1, SERPINE2, SERTAD2, SET, SETD1B, SETD2, SETDB1, SETSIP, SETX, SEZ6L2, SF3A2, SF3B4, SFMBT1, SFT2D2, SFXN1, SFXN3,
SGF29, SGMS2, SGPP2, SH2D3C, SH3BGR, SH3BP1, SH3GL1, SH3GLB1, SH3TC1, SHISA5, SHPRH, SHTN1, SIAE, SIKE1, SIPA1L2, SIRT5, SKIL, SKOR1, SLC10A5, SLC13A3, SLC15A4, SLC16A2, SLC16A3, SLC16A6, SLC17A5,
SLC20A2, SLC22A15, SLC22A4, SLC22A5, SLC25A22, SLC25A4, SLC25A44, SLC26A7, SLC2A10, SLC2A14, SLC2A3, SLC30A1, SLC30A6, SLC30A7, SLC34A3, SLC35A5, SLC35D2, SLC35F2, SLC36A1, SLC39A10, SLC39A11, SLC3A2, SLC41A2, SLC44A3, SLC46A3,
SLC67A1, SLC67A2, SLC6A17, SLC7A1, SLC7A11, SLC7A9, SLC9A7, SLC9A8, SLFN5, SLU7, SLX4IP, SMAD3, SMAD6, SMAD7, SMAP2, SMARCA2, SMARCAL1, SMARCB1, SMARCD1, SMARCD3, SMC1B, SMC6, SMG7, SMIM14, SMIM19,
SMIM29, SMOX, SMURF1, SNAP91, SNAPC1, SNAPC5, SNCA, SNORC, SNRPN, SNURF, SNX10, SNX27, SNX30, SNX5, SNX6, SOCS2, SOCS3, SOCS7, SON, SORL1, SP2, SPACA9, SPACDR, SPATA13, SPATA4,
SPEN, SPHK1, SPIRE2, SPOCD1, SPOCK2, SPRED1, SPRED2, SPRY1, SPRY4, SPTBN5, SPTY2D1, SQSTM1, SRCIN1, SRP68, SRPRA, SRPRB, SRSF10, SRSF5, SS18, SS18L1, SSBP2, ST7L, ST8SIA6, STC2, STEEP1,
STK10, STK32C, STK38, STK40, STKLD1, STN1, STX11, STX1A, STX3, STX4, STXBP1, STXBP2, STYXL1, SUB1, SUCLG1, SUCO, SUDS3, SUGT1, SULT2B1, SUN3, SUPT5H, SURF1, SVIL, SWI5, SYF2,
SYNE1, SYNE4, SYNGAP1, SYNGR3, SYNJ2, SYT1, SYT11, SYT12, SYVN1, TACC2, TAF1, TAF12, TAF15, TAF1A, TAF1L, TAF3, TAGLN, TAGLN2, TANC2, TARS1, TARS3, TBC1D10C, TBC1D12, TBC1D13, TBC1D9,
TBCCD1, TBCE, TBCK, TBKBP1, TBPL1, TBX19, TCAP, TCEA2, TCEA3, TCFL5, TCP11L2, TCTN1, TENT2, TET3, TEX14, TFAP2A, TFAP2E, TGFB1, TGIF2, TGM1, THBS4, THOC1, THOC6, THUMPD2, THUMPD3,
THYN1, TIGD4, TIMM44, TIPRL, TJP1, TJP3, TLCD3A, TLE1, TLE3, TLE4, TLN2, TLR6, TM2D3, TM9SF2, TM9SF4, TMED2, TMED4, TMEM116, TMEM128, TMEM134, TMEM14B, TMEM14C, TMEM14DP, TMEM14EP, TMEM156,
TMEM164, TMEM170A, TMEM181, TMEM182, TMEM183A, TMEM183BP, TMEM198, TMEM217, TMEM217B, TMEM237, TMEM242, TMEM263, TMEM269, TMEM33, TMEM38B, TMEM40, TMEM45A, TMEM65, TMEM67, TMEM79, TMEM87B, TMIE, TNFAIP1, TNFRSF10A, TNFRSF10B,
TNFRSF10C, TNFRSF10D, TNIP2, TNNT1, TNRC18, TNRC6B, TNRC6C, TNS2, TNXA, TNXB, TOLLIP, TOMM22, TOMM70, TOP1MT, TOR4A, TP53, TPM1, TPPP, TPRG1L, TRA2A, TRAF1, TRAFD1, TRAPPC6B, TRAPPC8, TRIM28,
TRIM37, TRIO, TRIP11, TRMT6, TRNAU1AP, TRO, TRPC1, TRPC4, TRPC4AP, TRPM2, TRPS1, TSC22D3, TSN, TSPAN1, TSPAN12, TSPAN14, TSPAN9, TSPYL2, TTC19, TTC27, TTC38, TTC9B, TTLL9, TUBA1A, TUBB3,
TUBGCP5, TUFT1, TUT1, TUT7, TXNRD1, TXNRD2, TYMP, UAP1L1, UBAC1, UBE2E1, UBE2L6, UBE2Q1, UBE2Q2, UBE3B, UBFD1, UBN2, UBQLN4, UBR2, UBXN1, UBXN2B, UCKL1, UCN, UCP3, UFL1, UGDH,
ULK1, ULK2, UNC13A, UPF2, UPP1, UQCC1, UQCRB, UQCRC1, UQCRC2, UQCRH, UQCRHL, URI1, USE1, USF2, USP12, USP15, USP40, USP42, USP43, USP47, USP49, USP5, USP53, UTP11, UTP4,
UVSSA, VAMP2, VANGL1, VAPA, VAPB, VAV1, VAV2, VCPIP1, VDAC2, VDR, VEZF1, VGF, VGLL4, VIRMA, VLDLR, VMA22, VPS13D, VPS39, VPS4B, VSIR, VWCE, WARS1, WASF1, WBP4, WDR3,
WDR70, WDR74, WDR82, WDR83OS, WHR1, WIPI1, WNT3, XBP1, XPC, XPNPEP3, XRN1, YAF2, YBEY, YIF1A, YIPF2, YIPF3, YIPF5, YJEFN3, YKT6, YOD1, YTHDC1, YTHDF1, ZBTB10, ZBTB12, ZBTB18,
ZBTB21, ZBTB34, ZBTB37, ZBTB39, ZBTB41, ZBTB43, ZBTB48, ZBTB6, ZBTB7A, ZC3H6, ZC3H7B, ZC3H8, ZC4H2, ZCCHC14, ZCCHC3, ZCRB1, ZCWPW1, ZDHHC4, ZEB1, ZFAND2A, ZFAND2B, ZFHX2, ZFHX4, ZFP1, ZFP3,
ZFP36, ZFP36L1, ZFP62, ZFP82, ZFP90, ZFTRAF1, ZFYVE1, ZG16B, ZIC2, ZKSCAN1, ZKSCAN2, ZMAT1, ZMIZ1, ZMIZ2, ZMYM5, ZNF12, ZNF124, ZNF136, ZNF143, ZNF185, ZNF267, ZNF268, ZNF280B, ZNF280C, ZNF286A,
ZNF286B, ZNF292, ZNF316, ZNF317, ZNF333, ZNF354A, ZNF383, ZNF395, ZNF398, ZNF436, ZNF445, ZNF451, ZNF462, ZNF467, ZNF469, ZNF471, ZNF484, ZNF496, ZNF512B, ZNF518A, ZNF557, ZNF558, ZNF574, ZNF583, ZNF605,
ZNF622, ZNF628, ZNF629, ZNF644, ZNF653, ZNF654, ZNF667, ZNF670, ZNF687, ZNF689, ZNF697, ZNF706, ZNF711, ZNF76, ZNF8, ZNF846, ZNF880, ZNHIT6, ZPR1, ZRANB2, ZRANB3, ZSCAN12, ZSCAN18, ZSCAN29

Set: PMC7093963-12915 2020 764 MOESM2 ESM.xlsx-Up List-RASGRF1
Study: PMC7093963
